transient bullous dermolysis of the newborn
Homo sapiens, GenCC gene-disease validity submissions

Identifier: MONDO:0007548

Genes (1):
- COL7A1 (collagen type VII alpha 1 chain): strong (autosomal dominant, Genomics England PanelApp); strong (autosomal recessive, Genomics England PanelApp); supportive (autosomal dominant, Orphanet)
